AT3G52440 binding targets (part 3 of 3)
Arabidopsis thaliana, Plant Cistrome DAP-seq (O'Malley et al. 2016)

Family: C2C2dof
Product: Dof-type zinc finger DNA-binding family protein
GEO sample: GSM1925172
Assay: DAP-seq on PCR-amplified, unmethylated leaf genomic DNA
Peaks: 24177
Target rule: peak summit from 1,000 bp upstream to 200 bp downstream of the gene start

Genes with a peak near their start, continued:
AT5G45910, AT5G45920, AT5G45973, AT5G46010, AT5G46070, AT5G46080, AT5G46115, AT5G46160, AT5G46170, AT5G46200, AT5G46220, AT5G46300, AT5G46310, AT5G46420, AT5G46500, AT5G46550, AT5G46560, AT5G46595, AT5G46650, AT5G46710, AT5G46770, AT5G46780, AT5G46810, AT5G46850, AT5G46871,
AT5G46874, AT5G46915, AT5G46920, AT5G46960, AT5G47000, AT5G47060, AT5G47070, AT5G47130, AT5G47150, AT5G47160, AT5G47170, AT5G47180, AT5G47190, AT5G47210, AT5G47430, AT5G47435, AT5G47510, AT5G47540, AT5G47610, AT5G47635, AT5G47730, AT5G47790, AT5G47800, AT5G47980, AT5G48020,
AT5G48060, AT5G48110, AT5G48175, AT5G48200, AT5G48240, AT5G48290, AT5G48385, AT5G48460, AT5G48465, AT5G48470, AT5G48490, AT5G48500, AT5G48605, AT5G48630, AT5G48640, AT5G48650, AT5G48657, AT5G48660, AT5G48800, AT5G48900, AT5G48940, AT5G48970, AT5G48980, AT5G49015, AT5G49040,
AT5G49050, AT5G49170, AT5G49215, AT5G49250, AT5G49260, AT5G49280, AT5G49320, AT5G49334, AT5G49350, AT5G49370, AT5G49380, AT5G49410, AT5G49470, AT5G49530, AT5G49665, AT5G49690, AT5G49700, AT5G49800, AT5G49850, AT5G49900, AT5G49950, AT5G49960, AT5G50010, AT5G50011, AT5G50012,
AT5G50040, AT5G50115, AT5G50120, AT5G50150, AT5G50290, AT5G50370, AT5G50410, AT5G50780, AT5G50801, AT5G50860, AT5G50900, AT5G50915, AT5G51110, AT5G51160, AT5G51190, AT5G51250, AT5G51270, AT5G51360, AT5G51410, AT5G51440, AT5G51470, AT5G51490, AT5G51560, AT5G51570, AT5G51590,
AT5G51795, AT5G51800, AT5G51840, AT5G51880, AT5G51920, AT5G52010, AT5G52070, AT5G52270, AT5G52280, AT5G52430, AT5G52580, AT5G52660, AT5G52700, AT5G52740, AT5G52750, AT5G52840, AT5G52882, AT5G53020, AT5G53030, AT5G53050, AT5G53140, AT5G53144, AT5G53205, AT5G53270, AT5G53410,
AT5G53420, AT5G53451, AT5G53486, AT5G53500, AT5G53570, AT5G53680, AT5G53690, AT5G53710, AT5G53720, AT5G53730, AT5G53740, AT5G53750, AT5G53770, AT5G53780, AT5G53790, AT5G53800, AT5G53840, AT5G53880, AT5G53900, AT5G53910, AT5G53930, AT5G54067, AT5G54148, AT5G54210, AT5G54240,
AT5G54400, AT5G54460, AT5G54550, AT5G54580, AT5G54660, AT5G54720, AT5G54950, AT5G54980, AT5G55055, AT5G55056, AT5G55100, AT5G55140, AT5G55270, AT5G55430, AT5G55507, AT5G55530, AT5G55560, AT5G55580, AT5G55650, AT5G55750, AT5G55770, AT5G55830, AT5G55855, AT5G55856, AT5G55860,
AT5G55950, AT5G56040, AT5G56050, AT5G56060, AT5G56075, AT5G56120, AT5G56200, AT5G56220, AT5G56260, AT5G56365, AT5G56369, AT5G56430, AT5G56440, AT5G56460, AT5G56480, AT5G56530, AT5G56570, AT5G56590, AT5G56690, AT5G56745, AT5G56790, AT5G56810, AT5G56880, AT5G56890, AT5G56920,
AT5G56960, AT5G56990, AT5G57010, AT5G57035, AT5G57060, AT5G57130, AT5G57150, AT5G57181, AT5G57210, AT5G57250, AT5G57330, AT5G57391, AT5G57410, AT5G57480, AT5G57500, AT5G57510, AT5G57580, AT5G57710, AT5G57730, AT5G57840, AT5G57860, AT5G57887, AT5G57910, AT5G57960, AT5G58000,
AT5G58030, AT5G58110, AT5G58120, AT5G58200, AT5G58340, AT5G58375, AT5G58390, AT5G58410, AT5G58490, AT5G58610, AT5G58640, AT5G58784, AT5G58787, AT5G58900, AT5G58950, AT5G59000, AT5G59050, AT5G59055, AT5G59100, AT5G59105, AT5G59110, AT5G59210, AT5G59270, AT5G59360, AT5G59390,
AT5G59450, AT5G59460, AT5G59540, AT5G59660, AT5G59700, AT5G59732, AT5G59770, AT5G59790, AT5G59830, AT5G59840, AT5G59940, AT5G60140, AT5G60142, AT5G60150, AT5G60250, AT5G60330, AT5G60370, AT5G60400, AT5G60470, AT5G60553, AT5G60580, AT5G60590, AT5G60610, AT5G60630, AT5G60650,
AT5G60680, AT5G60700, AT5G60710, AT5G60720, AT5G60730, AT5G60760, AT5G60820, AT5G60966, AT5G61120, AT5G61140, AT5G61190, AT5G61260, AT5G61330, AT5G61412, AT5G61445, AT5G61520, AT5G61530, AT5G61560, AT5G61570, AT5G61680, AT5G61890, AT5G61997, AT5G62080, AT5G62150, AT5G62260,
AT5G62290, AT5G62560, AT5G62576, AT5G62620, AT5G62627, AT5G62660, AT5G62800, AT5G62820, AT5G62860, AT5G62890, AT5G62900, AT5G62910, AT5G62960, AT5G63020, AT5G63063, AT5G63135, AT5G63180, AT5G63220, AT5G63230, AT5G63250, AT5G63260, AT5G63410, AT5G63630, AT5G63710, AT5G63820,
AT5G63905, AT5G63930, AT5G63940, AT5G64030, AT5G64190, AT5G64220, AT5G64250, AT5G64341, AT5G64342, AT5G64343, AT5G64401, AT5G64600, AT5G64710, AT5G64735, AT5G64780, AT5G64816, AT5G64950, AT5G65000, AT5G65005, AT5G65170, AT5G65220, AT5G65260, AT5G65300, AT5G65320, AT5G65445,
AT5G65470, AT5G65490, AT5G65575, AT5G65590, AT5G65600, AT5G65660, AT5G65687, AT5G65760, AT5G65920, AT5G65980, AT5G65990, AT5G66050, AT5G66070, AT5G66150, AT5G66370, AT5G66420, AT5G66430, AT5G66440, AT5G66500, AT5G66560, AT5G66580, AT5G66600, AT5G66710, AT5G66815, AT5G66817,
AT5G66820, AT5G66840, AT5G66930, AT5G66950, AT5G67000, AT5G67020, AT5G67040, AT5G67090, AT5G67120, AT5G67140, AT5G67170, AT5G67200, AT5G67340, AT5G67350, AT5G67430, AT5G67460, AT5G67490, AT5G67550, ATARD2, ATAUX2-11, ATB BETA, ATB' ALPHA, ATB' DELTA, ATBETAFRUCT4, ATBFRUCT1,
ATBRXL2, ATC, ATCHX1, ATCHX7, ATCHX8, ATCOAE, ATCS, ATCSA-1, ATCSLC08, ATCTH, ATE1, ATE2F2, ATECP31, ATFP8, ATG12A, ATG18D, ATG18G, ATG3, ATG8E, ATGP4, ATH1, ATHB-15, AtHB23, AtIPCS2, AtIPCS3,
ATK2, ATK3, ATK4, ATL3, ATL4, ATL4H, ATL5, ATL63, ATL9, ATLP-1, ATM, ATM1, ATMAK3, ATMND1, ATMPK13, AtMYB103, ATMYC1, ATN, ATO, ATPK7, ATPMEPCRD, AtPOT1a, ATPQ, ATRX, ATRZ-1A,
AtRZ-1b, ATS2, AtS40-3, ATSERAT3;1, ATSK12, ATSTE14B, ATTPPA, ATTPS6, ATU2AF65A, ATUBC2-1, AtVEX1, ATWHY2, ATX1, ATZW10, AUG2, AUG4, AUG7, AUR1, AVA-P2, AVP1, AXR4, AZG2, B120, B160, BAG2,
BAK1, BAM2, BAM3, BAM4, BAN, BAP2, BARS1, BAS1, BAT5, BBX12, BBX13, BBX14, BBX15, BBX16, BBX17, BBX26, BBX28, BBX30, BBX8, BCA3, BCAT7, BCE2, BEE2, BEH3, BEL10,
BEN1, BET10, BETA-OHASE 1, BETA-OHASE 2, BGAL1, BGAL3, BGAL4, BGAL9, BGLU16, BGLU2, BGLU28, BGLU3, BGLU36, BGLU40, BGLU41, BGLU47, BGLU6, BGLU7, BG_PPAP, bHLH071, bHLH104, bHLH121, bHLH34, BIK1, BIN2,
BKI1, BLH11, BLH5, BLH6, BLH7, BLI, BLT, BME3, BNQ2, BNS, BOB1, BON1, BON2, BON3, BOP2, BOR1, BOU, BPA1, BPC2, BPC3, BPM1, BPM2, BPS2, BRC1, BRCA2B,
BRCC36B, BRG2, BRG3, BRH1, BRIZ1, BRL1, BRL2, BRL3, BRX-LIKE3, BRXL4, BSK10, BSK11, BSK5, BSK6, BSK7, BSK8, BSL2, BTI2, BTS, BUBR1, BXL1, bZIP, bZIP16, bZIP19, bZIP2,
BZIP25, BZIP27, bZIP3, bZIP4, bZIP44, bZIP5, bZIP52, BZIP53, bZIP58, bZIP68, bZIP7, bZIP70, BZIP9, BZO1, BZO2H1, BZO2H3, BZR1, BZS1, C/VIF1, C/VIF2, C2, CA2, CAB2, CAD1, CAD5,
CAD6, CALS1, CalS7, CAM4, CAM5, CAM8, CAMBP25, CAND1, Cand1, CARA, CARAB-AK-LYS, CASP, CASP3, CASP5, CAT2, CAT4, CB5-B, CB5-C, CB5-E, CBF1, CBF4, CBL10, CBSX5, CBSX6, CCB1,
CcdA, CCH, CCMH, CCoAOMT1, CCP2, CCP3, CCR1, CCR2, CDC20.2, CDC20.4, cdc2cAt, CDC48, CDF1, CDF2, CDKB1;2, CDKD1;1, CDPK2, CDPK6, CDPK9, CDPMEK, CDS1, CDS2, CDS4, CDT1, CEF,
CEL2, CEL3, CEN2, CENP-C, CEP1, CER7, CERK1, CESA5, CESA6, CESA9, CF9, CGLD27, CH1, CHI, CHIA, CHIL, CHR11, CHR38, CHR40, CHUP1, CHX10, CHX12, CHX18, CHX20, CHX21,
CHX24, CHX3, CHX9, CIB1, CIB5, CID10, CID11, CID12, CID4, CID8, CIL, CINV2, CIPK1, CIPK15, CIPK2, CIPK21, CIPK23, CIPK4, CIPK8, CK1, CKA1, CKA3, CKB4, CKI1, ckl5,
ckl7, CKS, CKX6, CKX7, CLA1, CLC-A, CLE14, CLE16, CLE17, CLE18, CLE19, CLE22, CLE25, CLE41, CLE42, CLE44, CLE45, CLE7, CLE8, CLE9, CLL2, CLO4, CLP2, CLPB2, CLPB3,
CLPB4, CLPP3, CLT3, CML11, CML38, CML42, CMPG2, CMT2, CNGC1, CNGC14, CNGC15, CNGC19, CNGC3, CNGC8, CNI1, CO, COB, COBL2, COBL7, COI1, COL1, COL2, COL9, COP1, COPT3,
COPT4, COR27, COR47, COX17, COX6B, CP1, CP12-1, CP5, cpHsc70-2, CPI1, CPK1, CPK13, CPK2, CPK21, CPK25, CPK28, CPK33, CPK5, CPK6, CPL4, CPN60B, Cpn60beta2, Cpn60beta3, CPR1, cPT5,
cPT6, cPT8, cPT9, CPUORF7, CR4, CRC, CRCK3, CRF1, CRF10, CRF12, CRF4, CRF6, CRF8, CRK1, CRK14, CRK18, CRK19, CRK2, CRK27, CRK3, CRK32, CRK39, CRK8, CRLK1, CRLK2,
CRN, CRR3, CRR4, CRR42, CRR6, CRT1, CRY1, CRY2, CRY3, CSD2, CSDP1, CSLA01, CSLA02, CSLA10, CSLA14, CSLB03, CSLC04, CSLD2, CSLG2, CSN5A, CSN6B, CSP3, CSTF77, CSY2, CSY3,
CSY5, CTR1, CUC1, CUC3, CUL1, CUL2, CUL3, CVP2, CW9, CWINV2, CWLP, CXE12, CXE17, CYCA1;1, CYCA1;2, CYCA2;3, CYCA2;4, CYCA3;1, CYCA3;3, CYCB1;4, CYCB2;2, CYCB2;4, CYCB3;1, CYCD3;1, CYCD3;2,
CYCD3;3, CYCP3;2, CYCP4;1, CYCT1;1, CYP5, CYP51G1, CYP702A3, CYP702A8, CYP704B1, CYP705A12, CYP705A21, CYP705A25, CYP706A4, CYP707A3, CYP708A2, CYP709B1, CYP710A4, CYP711A1, CYP715A1, CYP71A13, CYP71A23, CYP71A25, CYP71B12, CYP71B19, CYP71B22,
CYP71B25, CYP71B36, CYP71B38, CYP71B7, CYP71B8, CYP721A1, CYP722A1, CYP72A11, CYP72A15, CYP72A7, CYP735A2, CYP76C3, CYP76C5, CYP76C6, CYP77B1, CYP78A7, CYP78A8, CYP78A9, CYP79A3P, CYP79C2, CYP81D1, CYP81D2, CYP81D4, CYP81D5, CYP81G1,
CYP84A4, CYP86A2, CYP86A4, CYP88A3, CYP96A9, CYP98A9, CYS2, CYTC-2, CZF1, D27, D6PKL1, DA1, DAC, DAD1, DAG1, DAG2, DAR2, DAR3, DAU2, DBP1, DBR1, DCL1, DCL3, DDF1, DDI1,
DEAR2, DEK1, DEL1, DEL2, DELTA-OAT, DELTA-VPE, DFC, DFD, DFL1, DFO, DGK2, DGK3, DGK6, DGK7, DGL, DGR1, DHDPS1, DHS1, DI21, DIC2, DIN11, DIR1, DJ1A, DL1B, DL1C,
DML1, DML2, DMS3, DMT2, DOF2, DOF2.4, DOR, DOT5, DPA4, DPB, DPBF2, DPE1, DPL1, DPMS3, DREB19, DREB2A, DREB2B, DREB2C, DRIP1, DRNL, DRT101, DSEL, DSS1(V), DTA2, DTA4,
DUF 10, DUF6, DUF9, DUR, DWA2, DWA3, DWF4, DXPS1, DXR, E12A11, E13L3, E2F3, EB1a, EBF1, EBP, EBS, EBS3, EC1.2, EC1.3, EC1.4, ECA1, ECA2, ECA4, ECHIA, ECIP1,
ECT1, ECT11, ECT2, ECT3, ECT4, ECT5, ECT8, ECT9, EDA1, EDA14, EDA16, EDA18, EDA2, EDA21, EDA32, EDA34, EDA36, EDA40, EDA9, EDE1, EDF3, EDL3, EDR2, EDS5, EEL,
EFE, EFR, EGY1, EHB1, EHD1, EIF2 BETA, EIF3A, EIF4A-2, EIF4A1, eIF6A, eIF6B, eIFiso4G2, EIL3, EIN2, EIN3, EIN4, ELC-Like, ELF3, ELF4, ELF4-L1, ELF4-L3, ELF6, ELF8, ELIP2, ELO1,
ELO3, ELP6, EMB1080, emb1129, emb1138, emb1381, emb1427, emb1441, EMB1444, EMB1467, EMB1865, emb1997, emb2170, emb2204, EMB2217, EMB2279, EMB2296, EMB2369, emb2394, EMB2719, emb2726, emb2731, emb2734, emb2742, emb2746,
EMB2752, EMB2754, EMB2759, EMB2763, EMB2765, EMB2770, EMB2794, EMB2799, EMB3006, EMB3011, EMB3012, EMB3105, EMB3113, EMB3123, EMB3144, EMF1, ENDO5, ENGase85B, ENODL10, ENODL14, ENODL16, ENODL4, ENODL5, ENODL9, ENT4,
ENT6, EOL1, EOL2, EP3, EPS1, ERD10, ERD15, ERD2, ERD4, ERD6, ERD7, ERF104, ERF13, ERF4, ERF7, ERF73, ERF8, ERG28, ERL2, ERMO2, ESE1, ESL1, ESP1, ET2, ETFALPHA,
ETO1, EXL2, EXL7, EXO, EXO70B1, EXO70D1, EXO70E1, EXO70F1, EXO70G1, EXO70H4, EXO70H5, EXO84B, EXPA1, EXPA14, EXPA15, EXPA20, EXPA4, EXPA6, EXPA9, EXPB3, EXPB6, EXT12, EXT3, EYE, F8H,
FAB1, FAB1C, FAB1D, FAC1, FAD2, FAF1, FAF2, FAF3, FAF4, FAP2, FAS1, FAS2, FBA4, FBA8, FBH2, FBH3, FBH4, FBP, FBP7, FBS4, FBW2, FD3, FDH, FDM1, FED A,
FEI1, Fes1A, Fh5, FH6, FH8, FHL, FIM1, FIO1, FIP1, FIP1[V], FKBP13, FKD1, FKF1, FLA10, FLA12, FLA13, FLA5, FLA6, FLC, FLD, FLP, FLS2, FLS6, FMA, FMO,
FMO GS-OX3, FMO GS-OX5, FNR2, FOA1, FOLK, FPS1, FQR1, FRA3, FRA8, FRD3, FRO8, FRS12, FRS4, FRS7, FRUCT5, FTIP1, FTRA1, FTSH6, FtsHi1, FUR1, FUS3, FUT11, FUT12, FUT2, FUT5,
FWA, FZR2, FZR3, G-TMT, G18E, G6PD1, G6PD2, GA2OX2, GA2OX4, GA3OX3, GAD4, GAE4, GAE6, GAI, GALS1, GALS2, GALS3, GALT1, GAMT2, GAPA-2, GAPCP-1, GASA3, GAT1_2.1, GATA1, GATA12,
GATA14, GATA19, GATA23, GATA27, GATA3, GATA5, GATA6, GATL10, GATL2, GATL4, GATL5, GAUT1, GAUT12, GAUT14, GAUT2, GBF1, GBF6, GCD1, GCP2, GDCH, GDPD3, GDU2, GDU4, GDU6, GER3,
GEX1, GF14 PHI, GGH1, GGPS1, GGPS3, GGT1, GGT2, GGT3, GGT4, GH3.9, GH9B18, GH9B6, GH9B8, GH9C2, GH9C3, GHR1, GID1A, GID1B, GID1C, GL3, GLB1, GLC, GlcNAc1pUT1, GLIP3, GLIP4,
GLIP7, GLK2, GLL22, GLN1.3, GLOX1, GLP5, GLR1.3, GLR2.1, GLR2.2, GLR2.4, GLR2.5, GLR2.7, GLR2.9, GLR3.4, GLR3.6, GLTP2, GLTP3, GLU1, GLU2, GLX1, GLX2-1, GLX2-5, GLYI8, GLYR1, GMI1,
GMII, GN, GNA1, GOA, GolS1, GolS4, GolS5, GONST4, GONST5, GOS11, GOS12, GOX2, GPAT1, GPAT5, GPK1, GPP1, GPT1, GPX2, GPX4, GR-RBP3, GR1, GRF1, GRF2, GRF3, GRF5,
GRF6, GRI, GRP-3, GRP16, GRP23, GRP9, GRX480, GRXC1, GS2, GSH1, GSK1, GSL04, GSL05, GSL1, GSL11, GSL12, GSL8, GSO1, GSTF10, GSTF11, GSTF5, GSTL1, GSTL3, GSTT2, GSTU10,
GSTU13, GSTU15, GSTU16, GSTU22, GSTU25, GSTU26, GSTU3, GSTU4, GT2, GT72B1, GTA2, GTC2, GTE4, GTE6, GTL1, GulLO3, GulLO4, GUS1, GUS2, GUS3, GUT1, GUT15, GUT2, GXMT1, GYRB2,
H2AXA, HA11, HA5, HA6, HA9, HAB1, HAC5, HAI3, HAM1, HAM4, HAT1, HAT2, HAT3, HAT9, HB-1, HB-2, HB1, HB17, HB20, HB22, HB23, HB24, HB25, HB27, HB30,
HB32, HB33, HB34, HB53, HBP1, HCA2, HCF101, HCF106, HCF164, HCF243, HCHIB, HCS1, HCT, HD2C, HDA05, HDA9, HDG1, HDG10, HDG11, HDG12, HDG4, HDG8, HDG9, HEB1, HEMA3,
HEME2, HEMG2, HERK1, HGO, HHP1, HIPP27, HIR2, HIRA, HIS4, HISN6B, HIT3, HK1, HK2, HKT1, HL, HLL, HLS1, HMA3, HMGB6, HMGS, HO2, HO4, HOL1, HOL3, HON5,
Hop1, Hop3, HOS15, HRB1, HRD, HRS1, HSA32, HSF1, HSF4, HSFA2, HSFA6B, HSFB4, HSL1, HSL2, HSP1, HSP60, HSP70, Hsp70-2, HSP81-3, Hsp81.4, HSP91, HSPRO2, HST, HT1, HTA11,
HTA2, HTA6, HTB2, HUA1, HVA22A, HVA22B, HVA22C, HVA22D, HVA22F, HVA22H, HXK3, HYL1, HYR1, IAA11, IAA15, IAA16, IAA18, IAA2, IAA29, IAA33, IAGLU, IAMT1, IAR4, IBR10, IBR3,
IBR5, ICDH, ICK3, ICK6, ICU2, IDD1, IDD11, IDD12, IDD14, IDD16, IDD2, IDD4, IDD7, IDH-III, IDH-IV, IDH-VI, IDH2, IDL1, IDL4, IDN2, IKU1, ILL1, ILP1, ILR1, IMPA-5,
IMPA-6, IMPA-7, IND, INT1, INT4, IP5PII, IPS1, IPT1, IQD12, IQD13, IQD14, iqd15, IQD18, iqd2, IQD23, IQD25, IQD29, IQD31, iqd32, iqd33, Iqd4, IQD5, IQD6, IRE1-1, IRE1A,
IREG1, IREG2, IRT1, IRT2, IRT3, IRX15-L, ISU1, ITN1, ITPK4, IYO, J2, J8, JAL23, JAL34, JAX1, JAZ10, JAZ11, JAZ5, JMJ18, JMJD5, JP630, JR1, KAC2, KAN2, KAN3,
KAT1, KCO2, KCO3, KCS10, KCS19, KCS21, KDTA, KEA1, KEA4, KICP-02, KIN10, KIN11, Kin3, KINESIN-13A, KING1, KLCR2, KNAT4, KNAT5, KNAT7, KNU, KPL, KRP6, KT1, KT2, KT2/3,
KT5, KTF1, KUF1, KUOX1, KUP11, KUP6, KUP9, LAC13, LAC8, LACS3, LACS9, LAG1, LAG13, LARP1a, LAS, LATE, LBA1, LBD10, LBD15, LBD16, LBD2, LBD39, LBD4, LBO1, LCAT3,
LCB1, LCBK1, LCBK2, LCR, LCR11, LCR15, LCR16, LCR21, LCR23, LCR24, LCR26, LCR27, LCR29, LCR3, LCR30, LCR31, LCR33, LCR35, LCR36, LCR39, LCR40, LCR41, LCR42, LCR47, LCR48,
LCR49, LCR54, LCR57, LCR59, LCR62, LCR66, LCR68, LCR69, LCR7, LCR72, LCR81, LCR82, LCR84, LD, LDA, LDL3, LEJ2, LEP, LEW1, LFY, LGO, LGT8, LHCA4, LHCB2.1, LHCB4.3,
LHT2, LHW, LigB, LINC1, LINC2, LIP1, LKP2, LLG2, LNG1, LOG2, LOG3, LOG4, LOG5, LOJ, LOL1, LOL2, LON1, LOX3, LOX4, LOX5, LP1, LPAT3, LPAT4, LPP2, LPP3,
LPP4, LPPbeta, LPPepsilon1, LPPepsilon2, LPR1, LPR2, LpxB, LpxD2, LrgB, LRL1, LSH2, LSM1B, LSM2, LSM3A, LSM3B, LSM6A, LST8-2, LSU4, LTI78, LTL1, LUG, LUH, LUL4, LUP1, MAC3A,
MAGO, MAKR2, MAKR3, MAKR5, MAN1, MAP65-1, MAP65-7, MAP65-9, MAP70-2, MAP70-5, MAPKKK16, MAPKKK5, MAPKKK6, MAPKKK7, MAPKKK9, MAPR2, MAPR4, MAT3, MAX2, MBD12, MBD5, MBD8, MBD9, MBR2, MC3,
MC5, MC6, MC8, MC9, MCA1, MCM10, MCM5, MDAR4, MED10A, MED19A, MEE11, MEE13, MEE14, MEE21, MEE32, MEE40, MEE44, MEE45, MEE47, MEE5, MEE55, MEE59, MEE62, MEE65, MEE9,
MEF21, MEF29, MEF3, MEF7, MEKK1, MEKK3, MEMB12, MEO, MES10, MES11, MES16, MES17, MES18, MES3, MES5, MES7, MFDX1, MFDX2, MFP2, MGD1, MGL, MGP1, MGT6, MIA40, MIF2,
MIOX5, MIPS1, MIR156a, MIR156e, MIR157a, MIR157b, MIR158b, MIR159a, MIR159b, MIR159c, MIR160b, MIR160c, MIR166a, MIR166b, MIR166c, MIR166d, MIR166e, MIR166f, MIR166g, MIR167a, MIR167c, MIR168a, MIR169e, MIR169l, MIR169n,
MIR171b, MIR172d, MIR172e, MIR319a, MIR393b, MIR394b, MIR395c, MIR395d, MIR395e, MIR395f, MIR396a, MIR396b, MIR397a, MIR398a, MIR399a, MIR399c, MIR407, MIR414, MIR417, MIR418, MIR426, MIR447b, MIR776, MIR781a, MIR822,
MIR823, MIR824, MIR829, MIR830, MIR831, MIR837, MIR839, MIR849, MIR862, MIR866, MKK3, MKK4, MKK5, MKK6, MKK7, MKS1, ML1, ML2, MLO10, MLO12, MLO2, MLO6, MLP165, MLP168, MLP328,
MLP423, MMD1, MMT, MNS1, MNS2, MOB1-like, MOD1, MOL1, MORF1, MORF3, MORF9, MOS11, MOS6, MP, MPC, MPK1, MPK14, MPK16, MPK17, MPK18, MPK20, MPPalpha, MRLK, MS1, MS5,
MSD1, mSFC1, MSH5, MSI1, MSL10, MSL5, MSL6, MSL9, MSP2, MSR1, MSRA5, MSS3, MST1, MT2A, MT2B, MTA, MTHFR1, mtLPD2, MTM1, MTM2, MTO1, MTO2, MTO3, MUB1, MUB4,
MUB6, MUR4, MYA1, MYB0, MYB1, MYB100, MYB101, MYB102, MYB104, MYB105, MYB107, MYB11, MYB111, MYB113, MYB115, MYB117, MYB118, MYB119, MYB13, MYB14, MYB16, MYB17, MYB19, MYB20, MYB22,
MYB26, MYB3, MYB33, MYB36, MYB37, MYB3R2, MYB4, MYB47, MYB49, MYB5, MYB50, MYB55, MYB58, MYB59, MYB6, MYB60, MYB61, MYB62, MYB68, MYB69, MYB7, MYB73, MYB77, MYB78, MYB79,
MYB80, MYB82, MYB84, MYB85, MYB86, MYB9, MYB92, MYB96, MYB99, MYBC1, MYBL2, MYC2, MYC3, MYC4, MYR1, NAC005, NAC012, NAC014, NAC020, NAC028, NAC032, NAC036, NAC044, NAC045, NAC046,
NAC047, NAC049, NAC050, NAC052, NAC057, NAC062, NAC073, NAC075, NAC076, NAC077, NAC080, NAC083, NAC088, NAC095, NAC096, NAC097, NAC099, NAC100, NAC101, NAC103, NAC105, NAC2, NAC3, NAC6, NACA3,
NAD-ME2, NADK1, NADP-ME2, NADP-ME3, NADP-ME4, NAF1, NAGS2, NAI1, NAI2, NAK, NAKR1, NANA, NAP, NAP1;1, NAP1;3, NAP57, NAPRT1, NAR1, NAS4, NAT7, NAT8, NCBP, NCED3, NCLPP7, NCRK,
NDA2, NDB4, NdhL, NdhN, NdhS, NdhU, NDL2, NDPK2, NEK2, NEK4, NEK5, Nek7, NET1A, NET1B, NET1C, NET1D, NET2D, NET4A, NET4B, NF-YA2, NF-YA3, NF-YA5, NF-YA6, NF-YA9, NF-YB11,
NF-YB2, NF-YB8, NF-YC11, NF-YC3, NF-YC5, NF-YC7, NF-YC8, NF-YC9, NFU1, NFU3, NFU4, NGA1, NHL1, NHL25, NIK1, NIK3, NIMIN-2, NIP1;2, NIP2, NIP2;1, NIP3;1, NIP4;2, NKS1, NLP7, NodGS,
NOI, NOL, NOXY38, NP1, NP3, NPGR2, NPH3, NPH4, NPQ4, NPR1, NPU, NPX1, NPY2, NPY3, NPY4, NRAMP1, NRAMP2, NRAMP3, NRB4, NRP1, NRPB1, NRPB3, NRPB5, NRPB6A, NRPD1A,
NRPD2A, NRPD2B, NRPD7, NRS/ER, NRT1.1, NRT1.8, NRT1.9, NRT2.3, NSP1, NST-K1, NST1, NTF2A, NTL, NTL9, NTMC2T6.1, NTMC2T6.2, NTRA, NTRB, NTT1, NUB, NUDT17, NUDT18, NUDT22, NUDT3, NUDT5,
NUDT8, NUDX15, NUDX25, NUDX27, NUP1, NVL, OASB, OBE1, OBF5, OBP1, OBP2, OBP3, OCT1, OCT2, OCT5, OEP7, OFP1, OFP12, OFP16, OFP17, OFP18, OFP2, OFP5, OFP7, OLEO3,
OMT1, OPCL1, OPS, OPT3, OPT5, ORC3, ORC4, ORP1A, ORP4A, ORP4C, ORTHL, OST1, OTP43, OTP51, OVA1, OVA2, OVA5, OXP1, OXS2, OXS3, P5CS2, PA200, PAA1, PAB1, PAB2,
PAB5, PAC1, PAD3, PAG1, PAH1, PAHX, PAL3, PAL4, PAN, PAO2, PAO5, PAP1, PAP12, PAP13, PAP14, PAP15, PAP17, PAP18, PAP19, PAP2, PAP20, PAP25, PAP29, PAPS3, PARG2,
PARP1, PATL2, PBB2, PBC2, PBE1, PBL1, PBP1, PBRP, pBRP2, PC-MYB1, PC1, PCME, PCR11, PCS1, PD1, PDCB1, PDCB3, PDCB4, PDE320, PDE340, PDE345, PDF2.1, PDIL1-4, PDIL1-5, PDIL2-2,
PDK, PDLP1, PDLP6, PDLP7, PDS3, PDV1, PECT1, PEI1, PEN1, PEPC1, PER4, PERK1, PERK3, PERK8, PES1, PEX11A, PEX11C, PEX22, PFA-DSP1, PFA-DSP2, PFA-DSP5, PFD6, PFI, PFK5, PFK7,
PG1, PG2, PGA4, PGDH, PGGT-I, PGI1, PGIP1, PGK1, PGL4, PGL5, PGP1, PGP10, PGR3, PGR7, PGSIP1, PGSIP3, PHB, PHB3, PHB7, Phox1, PHP, PHR1, PHS2, PHT1;2, PHT1;3,
PHT1;5, PHT3;3, PHT4;2, PHV, PHYB, PHYE, PHYLLO, PI, PID, PID2, PIF3, PIF7, PIL2, PIMT1, PIN3, PIN4, PIN6, PIP1;4, PIP1;5, PIP1B, PIP1C, PIP2A, PIP5K2, PIP5K4, PIP5K9,
PIPK10, PIR121, PIRL6, PK1B, PKR2, PKT3, PLA-I{beta]2, PLA-I{gamma}1, PLA2-ALPHA, PLA2-DELTA, PLC1, PLC5, PLC9, PLDALPHA3, PLDDELTA, PLDP2, PLIM2b, PLL1, PLL4, PLR1, PMAT1, PMD2, PME1, PME3, PME31,
PME5, PMH2, PMI15, PNP-A, PnsB1, PnsB2, PnsB4, Pnsl5, POK, POL, POLD4, POLGAMMA1, POLGAMMA2, POR C, PP2-A1, PP2-A10, PP2-A13, PP2-A2, PP2-A5, PP2-B11, PP2-B12, PP2-B14, PP2-B5, PP2-B7, PP2A-1,
PP2C52, PP2CA, PPa2, PPAN, PPC1, PPC2, PPC3, pPLAIIIbeta, PPR596, PPX2, PRA1.B6, PRA1.F4, PRA1.G2, PRAF1, PRE5, PRF1, PRK1, PRK4, PRK5, PRL, PRL1, PRMT3, PRMT4A, PROPEP2, PROPEP4,
PRORP1, PROT2, ProT3, PRP4, PRR3, PRR9, PRS, PRS2, Prx37, PRXCA, PRXQ, PS1, PSAG, PSB27, PSBQA, PSD, PSD3, PSK1, PSK4, PSK5, PSK6, PSKR1, PSY1R, PTAC18, PTB3,
PTF1, PTI1-4, PTL, PTM, PTR1, PTR4, PTR6, PUB13, PUB17, PUB22, PUB23, PUB29, PUB4, PUB43, PUM1, PUM11, PUM13, PUM17, PUM18, PUM2, PUM20, PUM3, PUM4, PUM8, PUM9,
PUP16, PUP2, PUP5, PUP6, PUT4, PUX1, PUX2, PUX3, PUX4, PWD, PWP2, PXY, PYD1, PYE, PYL11, PYL4, PYL7, PYR1, PYRB, QC, QRT1, QRT3, QS, QUL2, QWRF2,
QWRF6, RAB1A, RAB28, RAB7A, RAB8, RABA1c, RABA1d, RABA1f, RABA1i, RABA4a, RABA4B, RABA4C, RABA5E, RABB1C, RABG3B, RABG3d, RABH1d, RAC10, RAC2, RAC6, RAD23D, RAD4, RAD51B, RAD51C, RAD9,
RALFL13, RALFL20, RALFL26, RALFL28, RALFL3, RALFL33, RanBPM, RAP2.2, RAP2.4, RAP2.7, RAX2, RBL14, RBL15, RBL2, RBL4, RBOH F, RBP1, RBP47C, RCAR1, RCAR3, RCE1, RCF3, RCI2A, RCY1, RD26,
RD28, RDR6, RDUF2, REM22, REP, REV, REV1, RGF2, RGF5, RGF7, RGF8, RGL2, RGLG1, RGLG2, RGP1, RGP2, RGS1, RH8, RHA1A, RHA2A, RHA2B, RHA3B, RHB1A, RHD1, RHD3,
RHD6, RHF1A, RHF2A, RHM3, RHS17, RHS19, RIBA3, RIC6, RIC7, RIK, RIN1, RIN4, RING, RING1B, RIP1, RIP2, RIP4, RK3, RKD1, RKF1, RKL1, RKP, RLK4, RLP14, RLP19,
RLP24, RLP29, RLP38, RLP46, RLP48, RLP56, RLP7, RMA2, RMR1, RNS3, ROC1, ROC5, ROC7, ROP9, ROPGEF10, ROPGEF11, ROPGEF12, ROPGEF13, ROPGEF2, ROPGEF5, ROPGEF8, ROPGEF9, ROS4, ROT4, ROXY1,
RPAC43, RPB5E, RPF3, RPK1, RPK2, RPL, RPL12-B, RPL18, RPL18AA, RPL9, RPN10, RPS14, RPS17, RPS18C, RPS2, RPS28, RPS4, RPT2, RPT5B, RPT6A, RR16, RR18, RR2, RR20, RR22,
RRA3, RRP41, RRP41L, RRS1, RS2Z33, RSH2, RSL4, RSZ22, RTFL10, RTFL18, RTFL19, RTFL2, RTFL20, RTFL22, RTFL3, RTFL6, RTFL7, RTFL8, RTFL9, RTNLB3, RTV1, RUG1, RUL1, RUP1, RUS3,
RUXF, RVE2, SAC51, SAC52, SAG101, SAG21, SAH7, SAHH2, SAM-2, SAM1, SAMTL, SAP130a, SAP18, SAP7, SARK, SAUR36, SBE2.2, SBT3.3, SBT4.12, SBT4.13, SC3, SCAB1, SCE1, SCI1, SCL1,
SCL13, SCL14, SCL3, SCL30, SCO3, SCP2, scpl10, SCPL11, scpl14, SCPL15, scpl20, SCPL27, scpl28, scpl3, scpl31, SCPL32, SCPL34, scpl35, scpl36, scpl41, SCPL45, scpl47, scpl5, scpl50, scpl6,
SCPL7, SCPL9, SCR, SCRL17, SCRL20, SCRL21, SCRL26, SD1-29, SD2-5, SDE3, SDF2, SDG11, SDG14, SDG21, SDG29, SDG37, SDH4, SDH8, SDN2, SDP6, SDR1, SDR5, SDS, SDT, SE,
SEC, SEC8, SEN2, SEOa, SEOR1, SEP2, SERAT2;1, SERK1, SERK2, SERK5, SESA2, SETH3, SETH6, SEU, SEX1, SEX4, SFC, SFH3, SFP1, SFR2, SFR6, SGP1, SGR5, SGR9, SHA,
SHB, SHB1, SHM7, SHN1, SHP1, SHP2, SHR, SHT, SHV3, SHW1, SIG2, SIGA, SIGE, SINAT2, SIP1, SIP2;1, SIP4, SIR, SIRB, SK 11, SK14, SK16, SK2, SK20, SK3,
SK4, SK41, SK6, SK8, SKIP2, SKIP5, SKOR, SKP2B, SKS1, sks11, sks12, sks13, sks17, sks18, sks4, SKS6, sks9, SKU5, SLAH1, SLAH2, SLD1, SLD2, SLK1, SLT1, SLY1,
SMAP2, SmD3, SMO2-2, SMP2, SNAP29, SNAP33, SNC4, SNF4, SNF7.2, SNL5, SNM1, SNOR105, SNOR95, SNRK2.2, SNX2b, SOB3, SOG1, SOL1, SON1, SOS3, SP1L2, SP1L4, SPA4, SPC98, SPDS1,
SPH1, SPHK2, SPI, SPK1, SPL, SPL10, SPL15, SPL4, SPL5, SPL7, SPP, SPP1, SPP2, SPPL3, SPPL4, SPPL5, SPS1, SPS3F, SPX1, SPX2, SPX3, SPX4, SQE3, SQS1, SR,
SR1, SR34b, SRF1, SRF3, SRF5, SRF6, SRF7, SRF8, SRG1, SRO2, SRP3, SRS3, SRS5, SRT2, SS2, SS3, SSI2, SSL1, SSP4b, ST2A, STH, STK, STM, STN1, STOMAGEN,
STP4, STP6, STRS2, STT3A, STY17, SUA, SUB1, SUC5, SUF4, SULTR1;3, SULTR2;1, SULTR3;4, SULTR4;1, SULTR4;2, SUMO1, SUMO3, SUMO5, SUP, SUR1, SURF1, SUS1, SUS3, SUS6, SUT2, SUT4,
SUVH1, SUVH5, SUVH9, SUVR1, SUVR2, SUVR5, SVB, SVL1, SVL3, SVL4, SVR7, SWC2, SWEET1, SWEET12, SWEET13, SWEET3, SWEET4, SWEET8, SWEET9, SWEETIE, SWI2, SYD, SYP112, SYP21, SYP23,
SYP42, SYP52, SYP61, SYTA, SYTB, TADA, TAF2, TAG1, TAP38, TAPX, TAR2, TAS1A, TAS1B, TAS1C, TAS3b, TASIR-ARF, TBL1, TBL11, TBL14, TBL22, TBL26, TBL28, TBL32, TBL35, TBL36,
TBL42, TBL43, TBP2, TCH4, TCP1, TCP20, TCP24, TCP3, TCP4, TCP8, TCP9, TCX2, TDR1, TED4, TEM1, TES, TET5, TET6, TFIIB, TFL1, TFL2, TGA3, TGA9, TGG1, TGG2,
TH8, THE1, THX, THY-1, TIC110, Tic20-IV, Tic20-V, Tic22-III, Tic32-IVa, TIFY8, TIM17-2, TIM44-2, TIM50, TIM8, TIR1, TKPR2, TLP-3, TLP1, TLP3, TLP9, TMAC2, TMK1, TMKL1, TMN6, TMT1,
tny, TOC120, TOC132, TOC34, TOC64-V, TOC75-IV, TOE2, TOM20-3, TOM22-V, TOM7-2, TOPP5, TOPP6, TOPP9, TOR, TPK1, TPL, TPLATE, TPPE, TPPH, TPR10, TPR12, TPR14, TPR16, TPR2, TPS2,
TPS5, TPS7, TRB2, TRE1, TRFL10, TRFL5, TRFL6, TRFL9, TRIP-1, TRM11, TRM12, TRM13, TRM14, TRM15, TRM21, TRM22, TRM24, TRM28, TRM30, TRM31, TRM7, TRN1, TRN2, TRP1, TRZ1,
TSA1, TSD2, TSL, TSM1, TT12, TT16, TT5, TT7, TT8, TTL, TTL1, TTL4, TTR1, TUA1, TUA6, TUB9, TUBG1, Tudor2, TY1, U12, U2.2, U2.4, U2AF35B, U2B'', U3B,
UAP56a, UBA1, UBC14, UBC22, UBC25, UBC28, UBC29, UBC30, UBC31, UBC35, UBC6, UBL5, UBP1, UBP16, UBP18, UBP1A, UBP20, UBP21, UBP22, UBP23, UBP25, UBP5, UBQ1, UBQ10, UBQ3,
UBQ9, UCC2, UCL1, UCN, UCP5, UDG4, UFO, UGD3, UGE1, UGE2, UGE3, UGP1, UGP2, UGT71B1, UGT71B5, UGT71C3, UGT72B3, UGT72E2, UGT73B2, UGT73C7, UGT74D1, UGT74F1, UGT75B1, UGT76B1, UGT76E1,
UGT76E2, UGT78D3, UGT84A3, UGT84B1, UGT85A1, UMAMIT1, UMAMIT14, UMAMIT17, UMAMIT20, UMAMIT21, UMAMIT22, UMAMIT23, UMAMIT24, UMAMIT31, UMAMIT4, UMAMIT41, UMAMIT45, UMAMIT9, UNE1, UNE10, UNE12, UNE16, UNE6, UNE9, UPL4,
UPS1, UPS2, URH1, UTR2, UVH6, UVR3, UXS6, VAG2, VAL3, VAM3, VAMP713, VAMP721, VAMP723, VAMP724, VAMP725, VAMP727, VAP27-2, VAR1, VAT1, VATG3, VCL1, VDAC2, VDAC5, VEL1, VGDH1,
VGDH2, VHA-A2, VHA-A3, VIIIA, VIM2, VIM5, VIP4, VLN1, VLN2, VLN3, VLN4, VPS15, VPS20.2, VPS22, VPS24.1, VPS26B, VPS28-1, VPS34, VPS35C, VPS46.1, VPS46.2, VPS60.1, WAK4, WAKL10, WAV2,
WAVE2, WAVH1, WAVH2, WCRKC1, WHY1, WHY3, WIH1, WIH2, WIH3, WIN2, WIP1, WIP3, WLIM2b, WNK1, WNK5, WNK7, WOX12, WOX13, WOX14, WOX2, WOX4, WOX7, WOX8, WPP1, WPP3,
WRKY15, WRKY17, WRKY18, WRKY2, WRKY20, WRKY21, WRKY24, WRKY25, WRKY27, WRKY28, WRKY29, WRKY3, WRKY30, WRKY32, WRKY39, WRKY4, WRKY41, WRKY47, WRKY48, WRKY51, WRKY57, WRKY59, WRKY62, WRKY65, WRKY66,
WRKY74, WRKY8, WVD2, XBAT32, XBAT34, XBCP3, XCP1, XCP2, XERICO, XGD1, XI-I, XIF, XIG, XIK, XIP1, XLG2, XND1, XPB1, XPB2, XPO1B, XRCC4, XRI1, XTH10, XTH11, XTH14,
XTH21, XTH28, XTH32, XTH4, XTH7, XTH8, XTH9, XYL4, XYLT, XYP2, YKT61, YLS2, YSL2, YSL3, YSL5, YSL8, YUC2, YUC3, YUC9, ZAC, ZAT, ZAT11, ZCF61, ZFN1, ZFN3,
ZFP1, ZFP4, ZFP7, ZFP8, ZIF1, ZIFL1, ZIFL2, ZIGA4, ZIM, ZIP1, ZIP6, ZIP7, ZML1, ZML2, ZPR1, ZPR2
